Organism: Caenorhabditis elegans
Source: Gene Ontology annotations
Aspect: biological process
Evidence codes: IBA biological aspect of ancestor; IEA electronic annotation

Genes annotated directly (1):
- pyp-1 (Inorganic pyrophosphatase 1): involved in, IEA; IBA

Further genes annotated to more specific terms (42):
- bpnt-1 (3'(2'),5'-bisphosphate nucleotidase 1)
- bus-6 (Phosphatidylinositol-4,5-bisphosphate 4-phosphatase)
- cdk-8 (Cyclin-dependent kinase 8)
- cel-1 (mRNA guanylyltransferase)
- cst-1 (Serine/threonine-protein kinase cst-1 37kDa subunit)
- ddr-2 (Discoidin domain-containing receptor tyrosine kinase B)
- dep-1 (Receptor-type tyrosine-protein phosphatase dep-1)
- dgk-1 (Diacylglycerol kinase)
- F07A11.5 (Ribokinase)
- famk-1 (Extracellular serine/threonine protein kinase CeFam20)
- fem-2 (Protein phosphatase fem-2)
- figo-1 (SAC domain-containing protein)
- gob-1 (Trehalose-phosphatase)
- gpap-1 (Putative inositol monophosphatase 3)
- grk-2 (G protein-coupled receptor kinase 2)
- ikke-1 (Inhibitor of nuclear factor kappa-B kinase epsilon subunit homolog 1)
- inpp-1 (Inositol polyphosphate-related phosphatase domain-containing protein)
- inpp-5K (Inositol polyphosphate 5-phosphatase)
- ipp-5 (inositol-polyphosphate 5-phosphatase;putative type I inositol 1,4,5-trisphosphate 5-phosphatase)
- mbk-2 (Dual specificity tyrosine-phosphorylation-regulated kinase mbk-2)
- mtm-1 (Phosphatidylinositol-3,5-bisphosphate 3-phosphatase mtm-1)
- mtm-3 (Phosphatidylinositol-3,5-bisphosphate 3-phosphatase MTMR3)
- mtm-6 (Phosphatidylinositol-3,5-bisphosphate 3-phosphatase MTMR6;phosphatidylinositol-3,5-bisphosphate 3-phosphatase)
- mtm-9 (Myotubularin-related protein 9)
- ocrl-1 (Rho-GAP domain-containing protein)
- pipp-4P (Phosphatidylinositol-4,5-bisphosphate 4-phosphatase)
- pkc-1 (Protein kinase C;Protein kinase C-like 1B)
- plpp-1.1 (Phosphatidic acid phosphatase type 2/haloperoxidase domain-containing protein)
- plpp-1.2 (Phosphatidic acid phosphatase type 2/haloperoxidase domain-containing protein;Phospholipid phosphatase homolog 1.2 homolog)
- plpp-1.3 (Phosphatidic acid phosphatase type 2/haloperoxidase domain-containing protein)
- plpr-1 (Phosphatidic acid phosphatase type 2/haloperoxidase domain-containing protein)
- pmk-1 (Mitogen-activated protein kinase pmk-1)
- sac-2 (Inositol phosphatase domain-containing protein;SAC domain-containing protein)
- sacm-1L (Phosphatidylinositol-3-phosphatase SAC1)
- sphk-1 (Sphingosine kinase 1)
- spk-1 (Serine/threonine-protein kinase spk-1)
- svh-2 (Tyrosine-protein kinase receptor svh-2)
- T13C5.6 (Phosphatidic acid phosphatase type 2/haloperoxidase domain-containing protein)
- tag-96 (GHMP kinase C-terminal domain-containing protein;Galactokinase)
- tpa-1 (Protein kinase C-like 1)
- ttx-7 (Inositol monophosphatase ttx-7)
- unc-26 (Synaptojanin)

GO term: phosphate-containing compound metabolic process
The chemical reactions and pathways involving the phosphate group, the anion or salt of any phosphoric acid.
Identifier: GO:0006796
Synonyms: phosphate metabolism
Parent terms: is a metabolic process
Child terms with annotated genes: phosphorylation (16); dephosphorylation (26)
